Organism: Homo sapiens
Source: miEAA, NPInter mature

microRNAs (43):
hsa-miR-3190-5p hsa-miR-665 hsa-miR-149-3p hsa-miR-513a-3p hsa-miR-301a-3p hsa-miR-491-3p hsa-miR-873-5p hsa-miR-223-3p hsa-miR-769-3p hsa-miR-139-3p hsa-miR-4262 hsa-miR-580-3p hsa-miR-583 hsa-miR-6088 hsa-miR-424-5p hsa-miR-30e-3p hsa-miR-30d-3p hsa-miR-760 hsa-miR-375-3p hsa-miR-382-5p hsa-miR-1298-5p hsa-miR-377-3p hsa-miR-3064-3p hsa-miR-143-3p hsa-miR-30b-3p
hsa-miR-216a-3p hsa-miR-301b-3p hsa-miR-296-3p hsa-miR-217-5p hsa-miR-9-5p hsa-miR-3141 hsa-miR-135b-5p hsa-miR-582-3p hsa-miR-27b-3p hsa-miR-324-3p hsa-miR-6504-3p hsa-miR-613 hsa-miR-27a-3p hsa-miR-31-5p hsa-miR-4676-3p hsa-miR-370-3p hsa-miR-454-3p hsa-miR-361-3p

microRNA set: DPH5
